Organism: Mus musculus
Source: miEAA, miRWalk GO mature

microRNAs (11):
mmu-miR-362-5p, mmu-miR-34b-5p, mmu-miR-223-3p, mmu-miR-324-3p, mmu-miR-425-5p, mmu-miR-758-3p, mmu-miR-17-5p, mmu-miR-26a-5p, mmu-miR-124-3p, mmu-miR-9-5p, mmu-miR-30e-5p

microRNA set: GO0005881 cytoplasmic microtubule
